# GRK2 (G protein-coupled receptor kinase 2)

Organism: Homo sapiens
Source: KEA3, NetworKIN library
Content: substrates predicted by NetworKIN

Predicted substrates (396):
CABIN1 GRB2 MECOM MARCKS PIK3CG ZNF217 DNM2 SNCA JAK1 TBL1XR1 GPSM1 PDE4B PRKCA SYN1 PLCB2 PLCB1 GABARAPL2 PPP1R9B ESR1 MAP2K4 ITGB4 SLC6A3 RIPK1 MAP2 PRKN
PRKD1 ITPR3 PARD6A PRKCH INSR PSMA6 GLI1 AGTR1 TP53 NCOR2 BDKRB2 PHKG1 TP53INP2 ROCK2 CAMK2D PLA2G4A TRPC3 STAT3 GIT2 CD44 PTK2B HTR2C BRAF BCOR ADCY8
HDAC4 GRK7 ADCY1 PSEN1 AR RNF7 EGR1 SETD2 CASR CTNNB1 HDAC3 NCK1 CDCA8 AURKB CCR7 LMNB1 ESRRA BASP1 ARRB2 ARRB1 FOSL2 ACTB HTR2A YES1 RGS4
GNGT1 P4HB MAPK10 SUCLA2 DNAJC6 MC4R HDAC1 PDE4A PRKAR2A NCAPG2 P2RY14 NEDD4L PLD2 ITGB3 PPP1R12A IQGAP2 FPR2 PLEK POMC GLI3 CLTCL1 INCENP RGS2 HIF1A GRK3
SSTR2 ADRB1 AXIN1 LHCGR CAV1 CD83 LTB4R RHO PTPN1 JUND GRK1 PDGFRA GRIN2C MYLK PRKCE NOSTRIN GNA12 SMAD3 PARD3 GNB3 ADCY9 ATXN2 RARA LYN PLD1
GRM2 MAPK14 DARS1 CAPN2 ERBB2 SAP18 YWHAQ PLA2G6 TAF6L ADRB2 RIC8A LRP6 GATA1 STAT1 SH3GL2 CYTH1 CIRSR PLCH2 ADCY2 KIF1A HPCA MEF2D CD4 SNCG NPY1R
NPFFR1 SLC1A1 FLNB MAP3K5 NOS3 PPFIA1 SUFU RACK1 MIP GAL RAB5A ADRA2A RGS18 OPRL1 CCR10 SSTR3 AVPR1A TPM2 JAK3 IL12B TRHR KNG1 RAB4A SLC9A1 GRM1
OPTN GRM3 PDCL MLST8 RGS19 PRKACA LRRK2 PRKCG PHKA1 KDM4B F2R PEBP1 CCR1 SCP2 RICTOR RGS5 GPRC6A IL18RAP LCK TUBB3 MTA2 AGTR2 SLC5A5 HRH1 VCL
VHL NCOR1 RALA TH TRAF2 OPRM1 RAB23 DRD3 DVL2 DRD2 GNAI2 PTHLH RPLP2 IRS1 TBL1X TARDBP AKAP12 PENK AURKA PTGS2 NR4A2 TPM3 CLTA PRKCD PTH1R
C3 GRIN2A PXN RNF19A VIPR2 CACNA1A YY1 OPRD1 GNG2 DNM1 CXCR2 GNA11 TRIM28 RHOA MAP2K1 PARK7 FGR TGFB1I1 NFKBIA PHKB GRIA4 SOS1 DYNLT1 EZR PIN1
PLCB3 CCNB1 IGF2R AVPR2 CD163 MAPK3 ARHGDIA PDE4D FSHR BCAR1 KIRREL1 SDC4 CHRM2 GRK2 DRD1 LAMA1 BTK SRC GOLGA3 NHERF1 YWHAB EEF2K MMP2 APP LAMC2
AGAP2 RYR1 HDAC8 TLR4 ACVRL1 HRAS KIT ARHGEF1 VIPR1 FLNA IKBKB AP1S1 MAPK1 CSK ADORA2A FYN TNNI3 EDNRA CASP3 MTOR MEF2C NOS1 BCL9 PCYT1A ACE
TPPP RAPGEF2 GNA15 ATP2B2 ARHGEF7 RELA SAP30 CCKAR S1PR1 APPL1 PRKCQ RAF1 SMAD2 MYL11 S1PR3 RRAD CLTC ADRA1B MC2R SNCAIP EPHA2 SP1 ARHGEF6 ARHGEF12 CCND1
BSG YWHAZ MAGI2 PHF23 DAG1 TAMALIN HSPA8 PHKA2 FLT3 PTH2R CFTR BACE1 STX12 GRK5 ICAM1 JAK2 HSP90AA1 SFN CALD1 PRPF31 ZHX2 PLIN1 FPR1 PDGFRB LPAR1
TPM1 P2RY4 JUNB CLTB CHUK ANXA1 DPP4 P2RY2 EGFR PTGIR CAMK4 SHANK1 MBD2 SYK GRM7 GRM5 GRIA1 ITGA4 C5AR1 CAV2 PIK3R5 GRIN2B HADHB PPP1R14A CAVIN1
GRIA2 AKT1 P2RY1 KCNJ3 CRK PIK3R1 PTGER4 IGF1R GNA13 ABCB1 GNAQ BAD STAT6 TGFBR1 GLP1R CCKBR GJA1 CAMK2B CCR5 PRKCZ NEK6
